# HSC-2

Organism: Homo sapiens
Source: Enrichr library DepMap CRISPR GeneDependency CellLines 2023
Set type: genes whose CRISPR knockout reduces the fitness of a cancer cell line
Resource: https://depmap.org/

Genes (267):
CAPRIN1, SOX9, NUP35, OR8A1, YAP1, ATP23, FIS1, METTL15, ZNF273, VCF2, TWF1, DOLK, WAPL, BRAP, AMBRA1, PSPH, CWC25, RRAGC, CNOT9, USP18, RAB18, MYBL2, TGIF1, CEP131, ARHGEF7,
SPNS1, DNAJB6, KLF16, ZFC3H1, SCYL1, SMIM3, AVPR1A, CCDC12, UBE2Z, RHOA, TDP2, ITGB1, VPS4A, GOLGA8R, FBLIM1, CDK6, RASGRP2, LGALS9B, DOLPP1, TOX4, LIN37, RELA, OR6C6, MARK2, ZNF322,
GOLGA6L6, KRTAP5-1, TMEM167A, CMIP, COG4, VPS54, RBSN, SUMF2, MEAF6, KCTD5, CEP55, SFTA2, UBA5, HECTD1, PHKG1, NUTM2A, PAXIP1, DHX29, CTAGE9, KATNB1, GOLGA8N, ZNF468, RAB7A, PLEKHM1, UFM1,
H3-3B, RNF123, WDR26, TLN1, KIAA1143, XRCC2, SLC2A1, HK2, TNPO1, TEN1, KRTAP5-3, SPATA31A7, CSDE1, PIK3CA, MED19, NUPR2, TP63, DERL2, SMURF2, HEXIM1, STX4, NIPBL, PNISR, OST4, CSH2,
MTMR4, UTP14A, UBE2V1, BTAF1, CCS, KEAP1, RPP25L, FAR2, INTS10, COIL, STRIP1, SSBP3, INTS14, OR10A4, LSM12, MARCHF5, GPI, ELMO2, VPS45, PIK3R4, OR7G2, JMJD6, SAMD4B, TSPYL5, FBXO42,
RAB10, PIK3R2, CEPT1, PAGR1, CNIH4, TRIM61, PRDX2, NISCH, FBXL12, BCAP31, PRRC2A, PDK2, MIX23, GLUL, TACC3, RPRD1B, SETD5, WAC, PPP6R3, SMG8, SHLD2, VEZT, TXNRD1, RSAD1, FOSL1,
ACSL3, GCN1, MED7, CEP85, CLEC18B, UFL1, CPAMD8, RRAGA, APEX2, SVBP, ALX3, CHD8, FOXM1, CXXC1, RCOR2, HNRNPD, FAF2, OVGP1, POLR3D, MED24, GTF3C6, OR4C46, EPN3, DPY30, DRAP1,
AQP7, SHLD1, KIF2C, BIRC2, BCDIN3D, HAPSTR1, KIF15, SINHCAF, RCOR1, AGAP2, EGFR, IRF2BP2, H3C4, UFC1, RHPN1, CA5A, PDCD5, ZNF217, LIN54, KDM8, CIMAP3, NSMCE2, KRABD5, POLR2M, LUC7L2,
PTK2, TMEM41B, TEAD3, UBA6, HNRNPF, SAP130, OSBPL9, C19orf25, GJA3, OR4D1, CYFIP1, TEAD1, TBL1XR1, GOT2, KIF18B, KCTD10, SEPSECS, ATP5MC1, ITGA3, MZT2A, CCNC, USE1, NUP58, EIF5B, SPAG5,
ARID2, TRAF2, FKBP9, UBE2H, VPS52, H2AC7, RPL41, PC, RNF168, ENO1, RBM10, LRRC37A2, SNRPA, RNASET2, VPS53, LSM14A, AP3S1, PPP6C, NACA2, MPHOSPH8, CASC3, ASNS, TRAF3, ZNF236, EP300,
PDCL3, FUBP1, THRAP3, LGALS9, SEPTIN14, SNAI2, ASIC1, MANF, LARP1, TIPARP, OR1E2, TAF13, EIF2AK4, CAND1, EFR3A, RAB6A, VOPP1
